Organism: Homo sapiens
Source: DSigDB
Evidence: PubChem bioassay activity

Targets (3):
- AR (androgen receptor): Potency 48.9662 uM
- PPARG (peroxisome proliferator activated receptor gamma): Potency 43.6412 uM
- CYP19A1 (cytochrome P450 family 19 subfamily A member 1)

Compound: BIFENOX
